# cellobiose catabolic process

Organism: Sus scrofa
Source: Gene Ontology annotations
Aspect: biological process
Evidence codes: IBA biological aspect of ancestor

The chemical reactions and pathways resulting in the breakdown of a cellobiose.

Genes annotated directly (2):
- LOC100625807 (lactase/phlorizin hydrolase): involved in, IBA
- LOC100625897 (lactase/phlorizin hydrolase): involved in, IBA

Identifier: GO:2000892
Synonyms: cellobiose catabolism
Parent terms: is a disaccharide catabolic process; is a cellobiose metabolic process
